Organism: Homo sapiens
Source: miEAA, miRPathDB GO Biological process mature

microRNAs (2):
hsa-miR-26a-5p, hsa-miR-146a-5p

microRNA set: maintenance of permeability of blood-brain barrier
